# Primitive endoderm cell, Yolk sac

Organism: Mus musculus
Source: CellMarker 2.0
Tissue: Yolk sac
Condition: normal

Marker genes (1):
- Apoa4 (apolipoprotein A-IV): experiment (PMID 31435013)

Cell Ontology: CL:0000223
Papers: Reconstituting the transcriptome and DNA methylome landscapes of human implantation. Nature 2019 (PMID 31435013)
